postsynaptic neurotransmitter receptor activity
Rattus norvegicus, Gene Ontology annotations

Neurotransmitter receptor activity occurring in the postsynaptic membrane during synaptic transmission.

Identifier: GO:0098960
Synonyms: neurotransmitter receptor activity involved in chemical synaptic transmission
Parent terms: is a neurotransmitter receptor activity
Child terms with annotated genes: dopamine neurotransmitter receptor activity (5); acetylcholine receptor activity (18); acetylcholine-gated monoatomic cation-selective channel activity (16)
Aspect: molecular function
Evidence codes: IEA electronic annotation

Genes annotated directly (3):
- Chrna2 (cholinergic receptor nicotinic alpha 2 subunit): enables, IEA
- Chrna4 (cholinergic receptor nicotinic alpha 4 subunit): enables, IEA
- Chrnb3 (cholinergic receptor nicotinic beta 3 subunit): enables, IEA

Further genes annotated to more specific terms (24):
Anxa9, Chrm1, Chrm2, Chrm3, Chrm4, Chrm5, Chrna1, Chrna10, Chrna3, Chrna5, Chrna6, Chrna7, Chrna9, Chrnb1, Chrnb2, Chrnb4, Chrnd, Chrne, Chrng, Drd1, Drd2, Drd3, Drd4, Drd5
